Organism: Macaca mulatta
Source: Gene Ontology annotations
Aspect: biological process
Evidence codes: IBA biological aspect of ancestor; IEA electronic annotation

Genes annotated directly (2):
- HPS6 (HPS6 biogenesis of lysosomal organelles complex 2 subunit 3): involved in, IBA; IEA
- NMT1 (N-myristoyltransferase 1): involved in, IBA; IEA

Genes annotated directly: involved in, IEA (25):
PRKAA1 RAB32 AP3D1 ABHD17A GGA2 AP3B1 FERMT2 RRAGC SH3PXD2B ZDHHC15 ITGB1BP1 CPE RAB38 ANO1 GPHN RRAGA HGS RAB29 BLOC1S6 WDR19 CAPN3 PACSIN1 PICK1 VAMP7 DLG1

Genes annotated directly: involved in, IBA (5):
NMT2 TM9SF3 TM9SF2 TM9SF1 TM9SF4

Further genes annotated to more specific terms (198):
ITGB7, PIP5K1A, VAMP5, MESD, RILPL2, RAB8A, RAB31, GRIP1, SH3GLB1, INPP5K, ZDHHC8, SORL1, LGI1, IFT20, CNIH3, C1QL3, ARL13B, EZR, PALS1, NHERF4, EMP2, PREPL, NHERF1, MTCH2, NSF,
GRIP2, TMEM150A, ZDHHC22, RAP1A, VPS35, NHERF2, ACTN2, PACS1, RILPL1, ZFYVE27, RAB41, TMED2, PTCH1, EFR3A, PPIL2, EXOC5, DLG3, ROCK2, STXBP1, PKP3, WNK3, MADCAM1, GOLGA7, NLGN1, CCDC88A,
ATP6AP1, RAB11A, PEX26, GAK, PACS2, ZDHHC5, STX3, EXOC4, NUP155, ITGA4, RAMP2, F11R, A0A1D5QGH4, OPTN, RAB8B, HSP90B1, PEX5, EHD2, PHAF1, EHD4, HYCC2, EPHA2, PIGR, CACNG2, NETO2,
DUOXA2, ERBB4, CACNG7, ATP1B1, CDH2, TESC, GGA3, LOC716527, PLEKHF1, ITGB2, PALM, DLG4, SYS1, FCHO2, EXOC7, TNF, JUP, AGRN, RAB13, ANK3, RAB6B, ZDHHC7, SHANK3, ARL5A, MAGI2,
RAB6A, ARFRP1, NSG1, C1QL2, PRKCZ, RAB26, FLNA, SNAP47, TTC7B, TNFRSF1A, C2CD5, MYADM, TMEM147, BBIP1, PDZK1, PIGW, SMURF1, PEX16, RDX, CD53, NLGN2, WDR72, TOMM70, LRRC7, RAMP1,
PRPH2, SCN3B, TSPAN5, GPR158, CD81, BLZF1, TSPAN14, ARF6, ATP1B3, ARF1, HYCC1, DUOXA1, LHFPL4, FYB2, LRRC4, NKD2, CDH1, EHD3, SPTBN1, RAB11FIP3, EFR3B, RAB34, TMEM88, MYO1F, ANK1,
LRP6, PRKCI, NETO1, ZDHHC2, ZDHHC4, ROCK1, RELN, ERBB2, MRAP, ANK2, ZDHHC3, IKBKB, GOLPH3L, KAT2A, DLG2, ARL5B, RAMP3, GGA1, GOLGA4, GAS6, MTCH1, CRB3, TSPAN15, RAB27A, TRIP11,
SNAP23, ARL13A, CACNG3, FLOT1, PKP2, SHISA7, LRP4, TTC7A, PTN, TSPAN33, PEX3, ITGAL, RAB7A, PRAM1, ABCA12, SACM1L, RAPSN, RABEP1, GOLPH3, BAG4, ZDHHC23, FYB1, MUSK

GO term: protein localization to membrane
A process in which a protein is transported to, or maintained in, a specific location in a membrane.
Identifier: GO:0072657
Synonyms: protein localisation in membrane; protein localization in membrane
Parent terms: is a intracellular protein localization; is a localization within membrane
Child terms with annotated genes: protein localization to nuclear inner membrane (2); receptor clustering (28); protein import into peroxisome membrane (5); maintenance of protein location in membrane (2); protein localization to plasma membrane (138); guanylate kinase-associated protein clustering (1); postsynaptic density protein 95 clustering (4); neurotransmitter receptor transport to plasma membrane (13); protein localization to membrane raft (2); protein localization to Golgi membrane (6); protein localization to ciliary membrane (11); protein localization to postsynaptic membrane (28); protein localization to vacuolar membrane (1); protein localization to cleavage furrow (2); alpha helical protein insertion into mitochondrial outer membrane (3)
